GO0045766 positive regulation of angiogenesis
Rattus norvegicus, miEAA, miRWalk GO mature

microRNAs (12):
rno-miR-292-5p rno-miR-664-3p rno-let-7d-5p rno-miR-132-3p rno-miR-494-3p rno-let-7a-5p rno-miR-125a-5p rno-let-7e rno-miR-1-3p rno-let-7e-5p rno-miR-290 rno-miR-338-3p
